Regulator (lncRNA or gene): sONE (autophagy related 9B)
Species: Homo sapiens
Database: LncTarD

Positively regulated targets (5):
- MIR15A (microRNA 15a): Triple-negative breast cancer, cell viability(-);cell proliferation(-);colony formation(-);cell migration(-);cell invasion(+); PMID 30968427
- MIR34A (microRNA 34a): Triple-negative breast cancer, cell viability(-);cell proliferation(-);colony formation(-);cell migration(-);cell invasion(-); PMID 30968427
- miR-16: Triple-negative breast cancer, cell viability(-);cell proliferation(-);colony formation(-);cell migration(-);cell invasion(+); PMID 30968427
- let-7a: Triple-negative breast cancer, cell viability(-);cell proliferation(-);colony formation(-);cell migration(-);cell invasion(+); PMID 30968427
- TP53 (tumor protein p53): Breast cancer, cell invasion(+); Triple-negative breast cancer, transcriptional regulation, cell viability(-);cell proliferation(-);colony formation(-);cell migration(-);cell invasion(+); PMID 30968427

Negatively regulated targets (1):
- MYC (MYC proto-oncogene, bHLH transcription factor): Breast cancer, cell invasion(+); Triple-negative breast cancer, transcriptional regulation, cell viability(-);cell proliferation(-);colony formation(-);cell migration(-);cell invasion(+); PMID 30968427
